# BBX (BBX high mobility group box domain containing)

Organism: Homo sapiens
Source: ChEA3 tissue library, heart
Content: genes co-expressed with the factor in samples of this tissue

Co-expressed genes (300):
CACUL1 NAA35 MAN1A2 KLHL9 ARID4B DCAF10 RSF1 FBXO22 UBXN7 BLOC1S5 ACTR8 TMED8 MAP3K7 CLTC YIPF6 GPALPP1 ATG12 PPIL4 WWC2 PIGM CAPN7 USP8 UFL1 FBXO11 PJA2
VPS35 NEK1 SCYL3 RNF170 GMCL1 CMTR2 MTDH PRPF40A SREK1IP1 AGFG1 GNAI1 IREB2 NEMF AGGF1 PPP2R5E TOPORS KBTBD7 SRBD1 RBAK NPHP3 MAP3K2 METTL8 EXOC5 YME1L1 TTC3
GPR180 ZFR SNAPC3 RUFY3 PPP3CA CNOT7 BTBD7 XIAP NBN APPBP2 C6orf120 THUMPD1 TENT4B RSPH3 ATMIN VPS54 PRKAR2A URI1 SRPK2 CCDC186 UFM1 TLK1 CDK19 ZNF616 UTP14C
SUZ12 FBXW2 DYNC1I2 SLC30A6 RAP2A CYP2R1 SMAD5 KRIT1 RSBN1 GFPT1 PDZD8 TBC1D12 NSD3 MIA3 MSH3 GPATCH11 LMBR1 RAB33B RBM7 RBM27 FBXO45 PIK3C3 KIF3A AASDH LMAN1
TMEM106B VIRMA IBTK RPS6KC1 MTMR9 PPIG ZNF12 ARHGAP12 CCDC50 AKAP11 NEDD1 VPS4B HOOK3 SCAF11 ABI1 PEX13 RDX AHCTF1 NADK2 CWC22 NUFIP2 SH3YL1 ARFGEF1 UBE2D3 ZNF226
RBPJ CAMSAP2 CD2AP CSNK1G3 BAG5 PWWP2A WDR5B PALS1 BBIP1 SRGAP2C SEC24B RSPRY1 TNKS ZNF451 TM9SF2 CLHC1 REEP3 KLHDC10 RBBP9 DNAJC18 CCNH RALGPS2 ZHX1 DBR1 TMEM33
ZFP28 JMY SLC25A24 GCFC2 RAB11A STAM2 ARFIP1 GPATCH2 SWT1 SEC23IP NKAPD1 LRCH1 VANGL1 ZBTB24 RP11-382A20.3 ULK2 ICE1 HDIP1 FSBP SOS1 WDR48 CDK13 ZNF507 LARP1B ZNF827
RBMS1 TBCCD1 AP3B1 SSR1 GNAQ CEP162 KIF16B CEP57 KMT2E PHF20 MALT1 BOD1L1 TMEM39A KMT5B PIGN MAGI3 ESF1 ENAH DZIP3 ODR4 SMC5 MKLN1 EEA1 ATP11B IPO7
NDFIP2 GXYLT1 ZNF770 KLHL20 SIKE1 ZKSCAN5 ABRAXAS2 ATG5 CRNKL1 ZKSCAN3 APC SLK TMEM184C ZNF518B LRCH2 EXOC1 SECISBP2L ZBTB33 ARL5A ICE2 TTC39B SUCO TMEM135 PIK3CA STX7
ZFYVE9 SUDS3 ATF2 KCNMB3 GIGYF2 TPP2 ZC3H15 PHC3 GOPC TCF12 MED23 TOMM70 SNRNP48 EDEM3 PDCL GTPBP8 RANBP2 NCBP1 RPAP3 SPATA7 BLTP3B ARB2A SEPSECS XRN2 MAP2K4
CLINT1 UGGT1 DNAJC13 ZNF654 MLH3 CEP290 FHIP2A HNRNPLL DIMT1 SENP5 GALC SOCS7 ZFYVE16 TNPO1 INVS FAM8A1 CCDC174 HECTD1 FMR1 WAC LMBRD2 COG6 TUBGCP4 GTF3C3 MAPK8
LTN1 ARMC1 FBXO21 ARL10 AKAP10 RPGRIP1L KIAA1586 BBS10 FAM199X LIN7C TPR COG5 CDKL3 ARID4A SETX ZMYM1 DCTN4 GOLGB1 AGPS SDAD1 ANKRD17 ZCCHC4 APPL1 RAPGEF6 ZNF432
